OMIM Gene-Disease Associations
Organism: Homo sapiens
Source: Harmonizome
Disease- or phenotype-causing gene mutations for heritable human diseases or phenotypes curated from biomedical publications

## high density lipoprotein cholesterol level qtl14
Genes: HDLCQ14

## pancreatitis, hereditary
Genes: PRSS1, SPINK1

## frontotemporal lobar degeneration, tardbp-related
Genes: TARDBP

## autoimmune polyendocrinopathy syndrome , type i, with or without reversible metaphyseal dysplasia
Genes: AIRE

## ceroid lipofuscinosis, neuronal, 7
Genes: MFSD8

## thrombophilia due to protein c deficiency, autosomal recessive
Genes: PROC

## [neutral endopeptidase deficiency]
Genes: MME

## charcot-marie-tooth disease, recessive intermediate, a
Genes: GDAP1

## spondylocostal dysostosis 1, autosomal recessive
Genes: DLL3

## [blood group, p1pk system, p(k) phenotype]
Genes: B3GALNT1

## hemolytic anemia due to triosephosphate isomerase deficiency
Genes: TPI1

## [high density lipoprotein cholesterol level qtl 2]
Genes: HDLCQ2

## night blindness, congenital stationary (complete), 1f, autosomal recessive
Genes: LRIT3

## ciliary dyskinesia, primary, 4
Genes: CILD4

## lymphoma, b-cell non-hodgkin, somatic
Genes: ATM

## {congestive heart failure and beta-blocker response, modifier of}
Genes: ADRA2C, ADRB1

## atrial septal defect 4
Genes: TBX20

## hypertriglyceridemia, transient infantile
Genes: GPD1

## hernia, congenital diaphragmatic 2
Genes: DIH2

## ichthyosis, congenital, autosomal recessive 8
Genes: LIPN

## ichthyosis, congenital, autosomal recessive 7
Genes: ARCI7

## {bone mineral density qtl 12, osteoporosis}
Genes: UGT2B17

## ceroid lipofuscinosis, neuronal, kufs type, adult onset
Genes: CLN6

## {graves disease, susceptibility to, 1}
Genes: GRD1

## myopathy, myofibrillar, fatal infantile hypertrophy, alpha-b crystallin-related
Genes: CRYAB

## {pulmonary function}
Genes: PLF

## mental retardation, x-linked 77
Genes: MRX77

## keratoconus 5
Genes: KTCN5

## {celiac disease, susceptibility to, 9}
Genes: CELIAC9

## native american myopathy
Native American myopathy (NAM) is a neuromuscular disorder characterized by weakness, arthrogryposis, kyphoscoliosis, short stature, cleft palate, ptosis and susceptibility to malignant hyperthermia during anesthesia. (Orphanet Rare Disease Ontology, Orphanet_168572)
Genes: STAC3

